# hereditary spastic paraplegia 47

Organism: Mus musculus
Source: Alliance of Genome Resources disease annotations
Evidence codes: IEA electronic annotation

A hereditary spastic paraplegia that has material basis in mutation in the AP4B1 gene on chromosome 1p13.

Associated genes (1):
- Ap4b1 (adaptor-related protein complex AP-4, beta 1): implicated via orthology, IEA based on AP4B1 (Hsa), ap4b1 (Dre)

Identifier: DOID:0110799
Synonyms: AP4-RELATED INTELLECTUAL DISABILITY AND SPASTIC PARAPLEGIA; autosomal recessive spastic paraplegia 47; CPSQ5; spastic quadriplegic cerebral palsy 5; SPG47
Parent terms: is a autosomal recessive disease; is a spastic quadriplegic cerebral palsy; is a hereditary spastic paraplegia
